trachea cartilage morphogenesis
Homo sapiens, Gene Ontology annotations

The process in which the anatomical structures of cartilage in the trachea are generated and organized.

Identifier: GO:0060535
Parent terms: is a cartilage morphogenesis; part of trachea morphogenesis; part of trachea cartilage development
Aspect: biological process
Evidence codes: ISS sequence or structural similarity

Genes annotated directly (1):
- WNT7B (Wnt family member 7B): involved in, ISS
